# clathrin coat assembly

Organism: Mus musculus
Source: Gene Ontology annotations
Aspect: biological process
Evidence codes: IBA biological aspect of ancestor; IDA direct assay; IEA electronic annotation; IMP mutant phenotype; ISO sequence orthology; ISS sequence or structural similarity

The process that results in the assembly of clathrin triskelia into the ordered structure known as a clathrin cage.

Genes annotated directly (16):
- Ap2b1 (adaptor-related protein complex 2, beta 1 subunit): involved in, IEA
- Caly (calcyon neuron-specific vesicular protein): involved in, IEA; ISS; ISO
- Clint1 (clathrin interactor 1): involved in, IBA; ISO
- Cltc (clathrin heavy chain): involved in, IBA; IEA; ISO
- Dab2 (disabled 2, mitogen-responsive phosphoprotein): involved in, IDA PMID:12234931; ISO
- Eps15 (EGFR pathway substrate 15): involved in, IEA; ISO
- Fcho1 (FCH domain only 1): involved in, ISS; IBA; IEA; ISO
- Fcho2 (FCH domain only 2): involved in, ISS; IBA; IEA; ISO
- Gas7 (growth arrest specific 7): involved in, IBA
- Hip1 (huntingtin interacting protein 1): acts upstream of or within, ISO PMID:11577110 | involved in, IBA; ISO
- Hip1r (huntingtin interacting protein 1 related): involved in, IDA PMID:11564758; IBA
- Nsg1 (neuron specific gene family member 1): involved in, IEA
- Nsg2 (neuron specific gene family member 2): involved in, IEA
- Picalm (phosphatidylinositol binding clathrin assembly protein): involved in, IEA; ISO
- Snap91 (synaptosomal-associated protein 91): involved in, IMP PMID:10428863; IMP PMID:11102472; IDA PMID:9045662; IEA; 1 more
- Synj2 (synaptojanin 2): involved in, ISS; ISO

Genes annotated directly: involved in, ISO (4):
- Gak (cyclin G associated kinase)
- Clta (clathrin light chain A)
- Ap1b1 (adaptor protein complex AP-1, beta 1 subunit)
- Epn1 (epsin 1)

Further genes annotated to more specific terms (1):
- Dnm1 (dynamin 1)

Identifier: GO:0048268
Synonyms: clathrin cage assembly
Parent terms: is a protein-containing complex assembly
Child terms with annotated genes: clathrin coat assembly involved in endocytosis (1)
